Activated CD25+ regulatory T cell, Peripheral blood
Homo sapiens, CellMarker 2.0

Papers: CD4 + CD25 + LAG3 + T Cells With a Feature of Th17 Cells Associated With Systemic Lupus Erythematosus Disease Activity. Frontiers in immunology 2019 (PMID 31354747)
Tissue: Peripheral blood
Condition: normal

Marker genes (2):
- CD4 (CD4 molecule): experiment (PMID 31354747)
- IL2RA (interleukin 2 receptor subunit alpha): reported as CD25; experiment (PMID 31354747)
